amine-lyase activity
Candida albicans SC5314, Gene Ontology annotations

Catalysis of the release of amines by the cleavage of a carbon-nitrogen bond or the reverse reaction with an amine as a substrate.

Identifier: GO:0016843
Parent terms: is a carbon-nitrogen lyase activity
Aspect: molecular function
Evidence codes: IBA biological aspect of ancestor

Genes annotated directly (1):
- SNZ1 (pyridoxine biosynthesis protein): enables, IBA
